myosin-light-chain-phosphatase activity
Homo sapiens, Gene Ontology annotations

Catalysis of the reaction: myosin light-chain phosphate + H2O = myosin light chain + phosphate.

Identifier: GO:0050115
Synonyms: [Myosin light-chain]-phosphatase activity
Parent terms: is a phosphoprotein phosphatase activity
Aspect: molecular function
Evidence codes: IDA direct assay; IEA electronic annotation

Genes annotated directly (1):
- PPP1CB (protein phosphatase 1 catalytic subunit beta): enables, IDA PMID:20354225; IEA
